OMIM Gene-Disease Associations
Organism: Homo sapiens
Source: Harmonizome
Disease- or phenotype-causing gene mutations for heritable human diseases or phenotypes curated from biomedical publications

wagner syndrome 1: VCAN
pierson syndrome: LAMB2
larsen syndrome: FLNB
  An autosomal dominant disease that is characterized by large-joint dislocations and characteristic craniofacial abnormalities. (Human Disease Ontology, DOID_14764)
holoprosencephaly-5: ZIC2
epidermodysplasia verruciformis: TMC6, TMC8
  An autosomal recessive disease that results_in skin squamous cell carcinoma located_in skin, associated with a high risk of carcinoma. It is characterized by abnormal susceptibility to human papillomaviruses of the skin and has_symptom lesions on the body. (Human Disease Ontology, DOID_13777)
pseudohypoparathyroidism ic: GNAS
camptodactyly-arthropathy-coxa vara-pericarditis syndrome: PRG4
orofaciodigital syndrome v: DDX59
c1s deficiency: C1S
preeclampsia/eclampsia 2: PEE2
{microvascular complications of diabetes 4}: IL1RN
roberts syndrome: ESCO2
  OMIM mapping confirmed by DO. [SN]. (Human Disease Ontology, DOID_5325)
retinitis pigmentosa 32: CLCC1
hypotrichosis-lymphedema-telangiectasia syndrome: SOX18
{placental abruption}: NOS3
  A placenta disease that is characterized by separation of the placental lining from the uterus of the mother. (Human Disease Ontology, DOID_9667)
glomerulosclerosis, focal segmental, 7: PAX2
?neutrophil chemotactic repsonse, abnormal: GNE
?retinitis pigmentosa 67: NEK2
{intelligence qtl1}: INTLQ1
fragile x syndrome: FMR1
  A neurodegenerative disease that is characterized by moderate to severe mental retardation, macroorchidism, and distinct facial features, including long face, large ears, and prominent jaw, and has_material_basis_in a loss of FMR1 function. (Human Disease Ontology, DOID_14261)
symphalangism, proximal, 1b: GDF5
pleuropulmonary blastoma: DICER1
  A pulmonary blastoma that derives_from the lung or pleural cavity. (Human Disease Ontology, DOID_4769)
pick disease: MAPT, PSEN1
  OMIM mapping confirmed by DO. [SN]. (Human Disease Ontology, DOID_11870)
d-bifunctional protein deficiency: HSD17B4
{restless legs syndrome 1}: RLS1
epilepsy, pyridoxine-dependent: ALDH7A1
dyschromatosis universalis hereditaria 2: DUH2
lysyl hydroxylase 3 deficiency: PLOD3
hydranencephaly with abnormal genitalia: ARX
urocanase deficiency: UROC1
